# protein localization to ERGIC

Organism: Homo sapiens
Source: Gene Ontology annotations
Aspect: biological process
Evidence codes: IMP mutant phenotype

A process in which a protein is transported to, or maintained in, a location within the endoplasmic reticulum-Golgi intermediate compartment (ERGIC).

Genes annotated directly (1):
- TMED10 (transmembrane p24 trafficking protein 10): involved in, IMP PMID:32272059

Identifier: GO:0106272
Parent terms: is a protein localization to Golgi apparatus
